regulation of wound healing (GO:0061041)
Mus musculus, miEAA, GO Annotations indirect mature

microRNAs (1):
mmu-miR-29b-1-5p
